C-X-C chemokine receptor CXCR4 signaling pathway
Rattus norvegicus, Gene Ontology annotations

The series of molecular signals initiated by a the C-X-C chemokine type 4 receptor on the surface of a cell binding to one of it's physiological ligands, and ending with the regulation of a downstream cellular process, e.g. transcription.

Identifier: GO:0038159
Synonyms: CXCR4 signaling pathway
Parent terms: is a chemokine-mediated signaling pathway
Child terms with annotated genes: CXCL12-activated CXCR4 signaling pathway (5)
Aspect: biological process
Evidence codes: IEA electronic annotation; ISO sequence orthology

Genes annotated directly (1):
- Lyn (LYN proto-oncogene, Src family tyrosine kinase): involved in, IEA; ISO

Further genes annotated to more specific terms (5):
Cxcl12, Wbp1l, Cxcr4, Entrep1, Trem2
